sensory perception of sound
Macaca mulatta, Gene Ontology annotations

The series of events required for an organism to receive an auditory stimulus, convert it to a molecular signal, and recognize and characterize the signal. Sonic stimuli are detected in the form of vibrations and are processed to form a sound.

Identifier: GO:0007605
Synonyms: hearing; perception of sound
Parent terms: is a sensory perception of mechanical stimulus
Child terms with annotated genes: detection of mechanical stimulus involved in sensory perception of sound (9)
Aspect: biological process
Evidence codes: IBA biological aspect of ancestor; IEA electronic annotation; ISS sequence or structural similarity

Genes annotated directly (2):
- SOD1 (superoxide dismutase 1): involved in, ISS
- TBL1Y (transducin beta like 1 Y-linked): involved in, ISS

Genes annotated directly: involved in, IEA (35):
SNAI2, LRP2, MYH14, ROR1, CEMIP, MYO15A, CDC14A, SERPINB6, TSPEAR, COL2A1, CLRN2, BSND, NPR2, TBCEL, KCNQ1, HOXA1, CACNA1D, EPS8L2, TMEM63B, SLC52A3, NIPBL, DCDC2, COL11A1, COL1A1, P2RX2,
ATP6V0A4, GRXCR1, ATP2B2, WFS1, ATP8B1, TBL1X, CLRN3, CRYM, GRM7, USH2A

Genes annotated directly: involved in, IBA; IEA (15):
- A0A5F7ZFZ2
- ADGRV1 (adhesion G protein-coupled receptor V1)
- CEACAM16 (CEA cell adhesion molecule 16, tectorial membrane component)
- CLRN1 (clarin 1)
- ESPNL (espin like)
- HOMER2 (homer scaffold protein 2)
- LOXHD1 (lipoxygenase homology PLAT domains 1)
- MYO3A (myosin IIIA)
- MYO7A (myosin VIIA)
- OTOS (otospiralin)
- SLC26A5 (solute carrier family 26 member 5)
- TMPRSS3 (transmembrane serine protease 3)
- TPRN (taperin)
- USH1G (USH1 protein network component sans)
- WHRN (whirlin)

Genes annotated directly: involved in, IEA; IBA (5):
- COL11A2 (collagen type XI alpha 2 chain)
- MYO1A (myosin IA)
- MYO3B (myosin IIIB)
- PCDH15 (protocadherin related 15)
- USH1C (USH1 protein network component harmonin)

Genes annotated directly: involved in, IBA (13):
- OTOF (otoferlin)
- LRIG2 (leucine rich repeats and immunoglobulin like domains 2)
- TMIE (transmembrane inner ear)
- CABP4 (calcium binding protein 4)
- USP53 (ubiquitin specific peptidase 53)
- LHFPL3 (LHFPL tetraspan subfamily member 3)
- CABP2 (calcium binding protein 2)
- COCH (cochlin)
- ANKRD24 (ankyrin repeat domain 24)
- MYO7B (myosin VIIB)
- LHFPL4 (LHFPL tetraspan subfamily member 4)
- LHFPL5 (LHFPL tetraspan subfamily member 5)
- PJVK (pejvakin)

Further genes annotated to more specific terms (6):
- CHRNA10 (cholinergic receptor nicotinic alpha 10 subunit)
- HPN (hepsin)
- KIT (KIT proto-oncogene, receptor tyrosine kinase)
- PTPRQ (protein tyrosine phosphatase receptor type Q)
- TMC1 (transmembrane channel like 1)
- TMC2 (transmembrane channel like 2)
